# phosphotransferase activity, phosphate group as acceptor

Organism: Schizosaccharomyces pombe
Source: Gene Ontology annotations
Aspect: molecular function
Evidence codes: IEA electronic annotation

Catalysis of the transfer of a phosphorus-containing group from one compound (donor) to a phosphate group (acceptor).

Genes annotated directly (2):
- adk1 (adenylate kinase Adk1): enables, IEA
- ura6 (uridylate kinase): enables, IEA

Further genes annotated to more specific terms (11):
erg8, thi201, tmp1, vtc4, thi20, vtc2, fap7, SPOM_SPCC18B5.05C, guk1, asp1, ndk1

Identifier: GO:0016776
Parent terms: is a transferase activity, transferring phosphorus-containing groups
Child terms with annotated genes: inositol hexakisphosphate kinase activity (1); diphosphoinositol pentakisphosphate kinase activity (1); nucleoside diphosphate kinase activity (1); phosphomevalonate kinase activity (1); phosphomethylpyrimidine kinase activity (3); polyphosphate kinase activity (2); deoxynucleoside phosphate kinase activity, ATP as phosphate donor (1); nucleoside monophosphate kinase activity (4)
